# SG_ythA iModulon

Organism: Escherichia coli K-12 MG1655
Source: iModulonDB, dataset precise815
Method: independent component analysis of an RNA expression compendium
Expression variance explained: 0.03%

Member genes:
- ythA (b4655): KpLE2 phage-like element; uncharacterized protein YthA

Category: Unknown
